Gene list: MP:0000685 abnormal immune system morphology
Species: Mus musculus
Database: Enrichr library MGI Mammalian Phenotype 2017
Set type: genes associated with a phenotype

Genes (40):
- Map3k14 (mitogen-activated protein kinase kinase kinase 14)
- Npc2 (NPC intracellular cholesterol transporter 2)
- Xcl1 (chemokine (C motif) ligand 1)
- Itgb7 (integrin beta 7)
- Tnip1 (TNFAIP3 interacting protein 1)
- C3 (complement component 3)
- Becn1 (beclin 1, autophagy related)
- Lsp1 (lymphocyte specific 1)
- Nfkbib (nuclear factor of kappa light polypeptide gene enhancer in B cells inhibitor, beta)
- Il21r (interleukin 21 receptor)
- HLA-DQB1
- Tnfsf11 (tumor necrosis factor (ligand) superfamily, member 11)
- Smad3 (SMAD family member 3)
- Irf1 (interferon regulatory factor 1)
- Malt1 (MALT1 paracaspase)
- E2f2 (E2F transcription factor 2)
- Dock2 (dedicator of cyto-kinesis 2)
- Ltbr (lymphotoxin B receptor)
- Cmklr1 (chemerin chemokine-like receptor 1)
- Tcf3 (transcription factor 3)
- Bcl6 (B cell leukemia/lymphoma 6)
- Lat (linker for activation of T cells)
- Foxn1 (forkhead box N1)
- Gnai2 (G protein subunit alpha i2)
- Tnfrsf11b (tumor necrosis factor receptor superfamily, member 11b (osteoprotegerin))
- Dntt (deoxynucleotidyltransferase, terminal)
- Cxcr4 (C-X-C motif chemokine receptor 4)
- Cr2 (complement receptor 2)
- Cd22 (CD22 antigen)
- Ccl19 (C-C motif chemokine ligand 19)
- Mir155 (microRNA 155)
- Lig4 (ligase IV, DNA, ATP-dependent)
- Cish (cytokine inducible SH2-containing protein)
- Fas (Fas cell surface death receptor)
- Cd40lg (CD40 ligand)
- Crispld2 (cysteine-rich secretory protein LCCL domain containing 2)
- Lta (lymphotoxin A)
- Apoe (apolipoprotein E)
- Il15 (interleukin 15)
- Ebi3 (Epstein-Barr virus induced gene 3)
